# CTCF_MEL cell line_mm9_5

Organism: Mus musculus (genes given as human orthologs)
Source: Harmonizome dataset ENCODE Transcription Factor Binding Site Profiles
Set type: transcription factor binding site profile
Association: gene-transcription factor binding site profile associations by binding of transcription factor near transcription start site of gene in cell line
Measurement: transcription factor DNA-binding by ChIP-seq

Genes (2165):
H2BC11, ELOVL4, ERCC1, ARRDC5, HEATR5A, TEX56P, IMP4, ATXN3, HM13, DPYSL3, CAMKK2, EXOSC6, EXD2, JUN, AP1M2, DCTN3, SNORC, GLIS2, CDK5RAP3, ADAM32, DMTN, ANKRD37, DDX39B, ATL3, CGRRF1,
L3HYPDH, ARHGAP4, CLCC1, CCL1, HELZ, AHSA1, APOA1, KIF23, CFAP90, KIAA0513, EXOC8, E2F5, FBXO43, IL27RA, BYSL, C1S, ALDH18A1, DTL, C5orf24, ESR1, ALG2, INHBE, HAPLN2, C1GALT1, DEFB119,
H1-9P, CMTM3, IFFO1, ACP5, GCH1, EFR3A, ABCC8, HAP1, IFT27, INPP5B, AGO2, ENTPD5, GRN, GOT2, CEBPD, ANTKMT, GNL3, ING5, KMT2B, FXR2, CAPN5, ATP8B2, BASP1, GRPEL2, FCHO2,
TAFA2, ATAD5, GLB1, CACNG5, ADPGK, FGF7, DUSP1, KLHL22, GLA, HSD3B7, DTX3L, ETV6, GPR3, EFNA4, DLK2, HAL, KEL, KAT5, FAM3A, HAUS8, JSRP1, CATSPERG, FOXC2, CALCOCO2, AP3M1,
ADGRE1, ITPRIP, AIPL1, H3-3A, HES2, DHRS11, GNAT2, CXCL16, DTD1, JMJD6, ISCU, ANO6, HMGA1, FZR1, PIMREG, CXCR1, IRF9, APMAP, CCND3, CCDC83, CCDC28A, APPL1, GALP, BZW1, FMOD,
PGGHG, ATP6V1G2, KATNAL1, CUX1, CALCB, BANF1, GALNTL5, DUSP10, DCTPP1, DOT1L, FAM89B, IFT46, CD24, GPANK1, ERCC4, HROB, GCLC, DYNC1LI2, ACTR1A, DOP1A, HK1, FTO, GAREM1, HTRA2, MRM2,
AIF1L, C10orf105, TMEM250, FA2H, FADS3, ALG10B, HMG20A, DIAPH1, DIPK2A, CTTN, EXOG, GSG1L, CWH43, INSYN2B, EDAR, ACOT2, EDN1, SAXO5, ALG5, ARPC5, DLEU2, KEAP1, CASKIN2, H4C14, CDC37L1,
ANXA5, BPTF, CPZ, FAM222A, CSTF2, AP5S1, COIL, EVA1C, CTPS2, EID2B, FBXO7, TEDC1, FRS3, BAZ2A, ITGB6, CERS1, DBF4, IRAK3, CLIC5, ECRG4, ABCA17P, BCL7A, C5orf47, HOXC5, CERK,
KCNRG, ASGR1, ARFGAP1, CRTAP, KRTAP12-2, TRMO, CDH12, AHNAK, ARL2, CD151, ATP6V1A, GLOD5, ACRBP, CTHRC1, SPOUT1, H4C6, GALNT1, KIF26B, C9orf40, KCTD7, KXD1, IARS2, DENND10, CREBL2, COA7,
CCR10, GOLGA2, CYC1, CDKL5, LAMA5, AACS, CFTR, ABTB2, CYREN, AHCYL1, KDM1B, CSF3R, DNAJB2, ECSIT, DPY19L4, H2AZ1, CARM1, ACAP3, LACTB2, CNTNAP1, ABCD1, ADGRB2, INTS7, ANKRD42, GART,
RMC1, EPS15L1, ASAP2, CTDSP1, CDK9, ARHGAP39, DBN1, ACCS, ENDOD1, BECN1, HIC2, HACD2, FAM228B, DDX11, CFC1, FXN, AIFM3, KIAA1328, FLRT1, AZIN1, ATP6V1C1, C6orf89, LIAT1, GGCX, DEK,
GNA14, CROCC, CREBBP, FAIM2, ILF3, KIF17, CNIH1, CRIP2, KLHL15, DHRS13, CYP2W1, LARS2, RIPOR1, CD300LG, CYB561D1, EPHB3, LAS1L, HSP90AB1, APBA1, LARP1B, DCAF12L1, GADD45G, ARL6IP5, C2, FBXL15,
IDH1, CLEC10A, HHIPL1, DUSP3, ACCSL, EIF1AX, GRIK4, DHX16, CLPP, CNIH4, DESI2, AGAP3, DNAJC12, ALDH7A1, ARSG, GPAT2, KIF20B, ARV1, FUZ, ITGA4, FAM169A, BATF, KDELR1, GALE, CDKL4,
AP4E1, IPO4, CUL4A, GFM2, DNM1, H6PD, GALNS, FAAP100, BACC1, TRIR, KIF3C, ALS2, HSPE1, IKBKE, BUB1, FOXO6, COASY, GNG8, GNB3, ACLY, FOXP4, C12orf56, IGFBP4, FBXL13, ASPH,
ATG4D, CLU, ABCB8, KIFAP3, KCTD6, AGPAT2, FAM178B, ARMC10, H2AC20, DAP3, BATF3, GEMIN7, GPR108, DUSP23, DNAH1, ENDOV, CYP21A2, CDC27, KRTAP5-1, DIP2B, C5orf63, GFM1, H2AC11, ATOH8, CTSO,
ARL10, FCN1, DPAGT1, COL1A1, ATP2B1, FAM53B, BRD7, ALKBH1, DAZL, RAMAC, GPAA1, CMTM5, ADPRM, LATS1, DOK4, ELAC2, CAD, EIF5B, MTRES1, FAM174C, ARRB2, GJC2, COPS2, BBOF1, BEND3,
BTNL10P, ASF1B, DHRS4, JADE2, KIF1B, FBXO6, DEFB129, ZFTA, IMPDH1, KLHDC10, ANKAR, ITGAX, DNAJC14, CWF19L2, KDM1A, FBXL22, HIC1, CIAO1, AMH, FCHSD2, EP400, COL11A1, FEM1A, KIAA1191, GDPD5,
FAM234B, POGLUT2, BCL2L1, ARHGAP27, CHMP7, CATSPER4, KCTD3, HNRNPUL1, FBXW8, FHOD3, IGFBP3, CYGB, FBXO30, CSNK2B, CMTM8, KLHL17, CCDC117, FNDC8, DENND4B, DVL1, HIPK3, HSD17B8, CRIP1, IPMK, CCNA2,
CDK5RAP1, ARPC3, COQ2, HYCC2, MISO1, ACHE, KPNA3, COA5, BRPF3, C4orf33, COG3, KIAA1549, CORO2A, CLCN6, CDH24, ABCC5, DCAF17, BCAS2, ELF3, KHK, DIP2A, ANP32B, HNRNPM, DEF6, ELF2,
ERBB3, CCDC126, CHIT1, EPOR, FAM50B, PIERCE1, GDF3, HDLBP, DHFR, IL6R, FRMD6, INTS4, ARL3, GLIPR1L1, FRAT2, HPCA, ITPR2, HSCB, KHDRBS2, GNPDA2, C16orf90, DDX24, GYS1, FBXO3, ACYP2,
FBXW5, DPY30, ADRA2A, CDH23, IFT38, EHD3, CSDC2, EID2, DENND4A, HELB, GNAI2, FKBP7, HPS1, ANKRD46, TMEM121B, GOLGA5, TMEM131L, EMC9, CHP1, KAT8, VPS50, ERCC8, EXOSC5, EXTL3, DEF8,
GID4, AANAT, CHADL, BLOC1S4, GOT1L1, FADS1, FLOT1, B3GNT1, ABCA2, CRYZ, DPH6, BRD2, CALCA, AKAP14, GABPB2, GADD45GIP1, ATP5PB, CCDC102A, EIF2A, CFAP210, GHR, DDX55, AKAP8L, CSNK2A2, HDAC10,
ESRRA, HBEGF, KISS1, CTU2, GPR162, EML3, ABCG1, CYSTM1, DUOXA1, ALMS1, CHRM5, CD55, FLCN, CDK17, GAD1, FZD5, EHD1, INTU, C2CD3, IDNK, ALDH5A1, BSX, CIROZ, BRCA1, AQR,
CNNM2, HARS2, CDKAL1, ABHD13, GP9, AP3S1, ACE, CDC6, KCTD18, FADS2, FAM114A1, IFT88, ABCF2, EXOC6, CABYR, EPN2, ECHDC1, GBP2, IGF1R, CFAP52, DRC2, CREB3L1, EMC3, ERLEC1, IQUB,
PRMT2IP, JPT2, GIPR, CNEP1R1, ATP5MG, DDB1, CXCR4, BHLHE40, MINDY4, BPNT1, ABHD14B, DAPP1, CCDC121, CENPP, FASN, GPR107, ACTG1, XTBD1, CCRL2, KPNA6, CHST15, ABHD16A, FBXO34, HCST, RAB5IF,
KLF6, ISLR2, KLHDC2, CDC14A, DENR, KIFC3, EPHA4, INTS6L, SELENOI, CRTC1, GLYCTK, DUSP12, ASB6, CD47, CNOT10, ABHD8, ILF2, GNAI3, GNAT1, SLX9, ENO1, CYB561, HDHD2, TIMCC, DCAF10,
TMEM94, DVL2, CCDC106, HES1, C1orf52, HTATIP2, CNOT4, CIMIP5, EIF2AK2, CEACAM1, DNAJC7, CPSF1, CCT6A, CRELD2, ENPP2, ASB3, DBNL, NCBP3, ATOX1, CNMD, HMGCS2, ERMAP, BTBD7, C16orf95, RETREG2,
EFEMP2, DPH3, CCDC9B, DNAJB12, FIMP1, CHSY1, C1R, DDX59, CCDC97, CHTOP, KANSL1L, BAZ1B, ETV2, GIMAP5, CCDC138, DUSP13B, BCLAF3, CDT1, CDK18, ELP6, EXO5, INPP5A, INO80D, ASPHD1, FAM171A2,
CHKB, EMC8, ABCA3, REX1BD, CCNB1, ICAM1, IFIT2, IL10RB, EHHADH, INAVA, GIPC3, CIBAR2, C6orf118, E2F4, HOMEZ, BNIP2, CD6, APEH, CCDC177, STUM, EXOSC8, COXFA4L3, BTNL9, CORIN, DNAJC22,
FAM131B, GIGYF1, ADCY7, DLL4, CRISP2, ARL4D, CDKN2A, CTXN1, ADAM2, ADORA3, ARID2, ERRFI1, EFNA2, GIT1, CZIB, ATXN7L1, CERS2, ALPL, ACVR2B, KCNH3, DNMT3A, ABCA1, CRLF3, CSPP1, ATPAF2,
ODR4, ANXA11, DNMT3L, AVL9, GDPD1, DHRS7B, GPN1, FBP2, DLEC1, KLF5, GTF2H2, ESAM, FGD6, FIG4, FGF13, GBGT1, GRK4, KANSL1, B3GNT9, BTG1, FKBP2, EMP3, CASP3, BTC, CCR4,
BTN1A1, BAK1, CCDC38, CASC3, ATP6V1D, EBF4, EDEM3, GDF15, DRC12, BCL2, KLHL24, CHEK2, ATP5PD, ABLIM3, B3GNT8, FBXO4, SPMAP1, ALG12, CSNK1G1, ITPK1, GPHA2, ANAPC7, IL20RA, ADSL, CACTIN,
KLF1, CALHM2, ACAD9, CFL2, CABIN1, IAH1, GAREM2, AKT1, GALT, CENPB, ANKRD33, HSD17B14, CNPPD1, DUSP11, IKBKG, ATF7IP, ALDH9A1, ADI1, EPPIN, LRMDA, CTNNA3, DTNBP1, ASNS, ITGB1, HEATR5B,
GTSF1L, DNAAF9, DNM1L, CDH10, DET1, ERH, MATCAP2, HTR6, ANKLE1, IFNB1, GABBR1, ABRAXAS1, GMEB1, COX14, ALDH16A1, ASAP3, DIO2, FGFRL1, FNTA, ARNT, FASTKD5, JAGN1, DEPTOR, FAAP20, CHRM1,
HIPK2, CHMP1A, DNPEP, FNDC9, CFAP96, CDC73, FKBP8, SPRING1, ATXN1, EXOSC4, HNRNPH2, ACOT6, CNNM4, GPX8, DMWD, ZNG1A, CRB2, CSHL1, DENND6B, KLHDC9, BST2, GRPR, DRAM1, CDK19, CDK6,
F11R, DUSP16, HMGCL, CALR, BCL2L13, ITSN2, KLC4, APOE, ACTB, CUTA, FGF19, ITGA8, CDC25A, ATG12, ELOVL7, INTS15, GFI1B, ATP8B3, JRK, BAG1, AMN, LACTBL1, CLCN3, ENTPD6, ARF3,
CITED2, GSTM5, TENT5A, GAL3ST2, BMF, CWC27, ASB18, ATP6V0E1, ATP11C, DDX23, EPHA1, AFTPH, ABHD5, FKBP5, HSPD1, CIB3, DHX37, KCNH1, CUEDC1, MYORG, BICDL2, CSK, CCNC, BLVRB, IFT20,
HOOK3, HAT1, CLCN4, CD7, CDIPT, C1QC, FOXS1, GZF1, ABT1, SACK1H, CIDEB, CDK2AP2, EIF4G1, BLCAP, ADAMTS16, ANKRD6, ATL1, IRF5, ASL, CORO1C, FAM220A, ARL5B, ARF6, ATRNL1, HINT2,
CEBPA, HNRNPH1, ATP2C2, BCDIN3D, ARK2N, GRK2, CENPV, HLA-DOA, BSG, HMGCR, AP1G2, C12orf57, EIF1B, BAP1, FBXO9, EAPP, ITPA, HBQ1, FAM156A, ATXN7L2, CENPM, FES, GDA, ETFDH, CUTC,
GALNT16, HOXC10, CEBPB, FAM241B, DAPK2, INPP5E, EGLN3, GTPBP4, AUP1, COG2, GARRE1, APOBEC3B, CA13, HSPB9, FBXO24, HCN2, DMAC2L, CHKA, GDF11, IL17RA, CELF5, DLGAP5, ALDH2, FABP12, GNA12,
DCAF11, CFAP276, TMEM267, AJAP1, FAM43A, BOD1L1, CLEC2D, DDO, FLII, EDRF1, INPP1, CCT2, DRG2, GABARAPL1, HECTD1, GADD45B, DLG3, IQSEC1, RUBCNL, KCNK13, FLNB, RTRAF, CCDC14, CDIP1, BAMBI,
FUT7, ATG9B, BPI, KCNK15, MIA2, ECT2L, ARHGAP45, GLTP, CCNL1, INSL6, HYOU1, GNG3, FAM199X, AP1S2, C19orf12, EXOC2, ADAMTS17, CRK, H2AZ2, CPNE4, COX6A1, CPEB3, ID2, ITGBL1, CFAP68,
GNPTAB, ELN, CYTH4, CCIN, GGA1, DOK2, C14orf119, GRIN2A, CHAF1B, CCDC17, FYTTD1, GCLM, HGSNAT, CCDC142, HSD17B6, FAM133B, ETV3, AMDHD1, KMT2E, HNRNPH3, KIFC2, ASNSD1, BOLA1, LENG1, HDAC1,
ECD, ABTB1, IGSF9, GOLGB1, DAXX, FBXL8, ANKRD63, EPHX3, DCLRE1A, CPT2, CARS2, ARRDC2, CRB3, CAPN2, HTR1A, CKAP2, ASRGL1, DDX18, ATMIN, AGO1, CLIC4, CAPZA1, DRC8, D2HGDH, NIPSNAP2,
DLX2, KCNH4, IRS2, CCR7, IDUA, CDK5R1, ANKRD52, ERAP1, CYP27A1, FBXO11, KATNBL1, EIF5A, GGCT, FNDC10, COMMD1, DNAI1, KPTN, ADRA2B, CA2, CDC16, FUCA1, BCL11A, BEST1, KLHDC3, ATP8A1,
HYCC1, FAF2, CENPH, CPEB4, FRAT1, ADGRB1, ACBD5, GEMIN4, DESI1, ELF4, ATXN1L, FAM117B, CXXC1, KIDINS220, GNG10, B9D1, ATG16L1, DENND2D, CAMTA2, AP2B1, GCG, GIMAP3P, ACAT1, FAM161A, DVL3,
H2AC25, GCSAM, CXCL3, FAR1, B3GNT7, ADRM1, CD276, FLT3LG, BMP1, B4GALT7, DDX41, HCRT, AKR1E2, AJM1, GDPD2, FARSB, HECTD3, ITGA7, ELAPOR1, DPH7, C8orf82, ENC1, DNAJB14, FNTB, ASB7,
CD81, CCL25, SACK1E, ERN1, DNAJC1, MTNAP1, HAS2, BAHD1, CIART, HECTD2, EID1, EMSY, ATF5, DAAM1, ATF3, DUSP28, IFNG, APOO, INSRR, EIF3F, INTS8, CLPB, L2HGDH, DGAT1, CBX2,
BTRC, AXIN1, CCDC6, FNIP2, ARL1, CEP76, FMN1, DCTN2, CCDC42, INTS2, DBT, CD300LD, CHCT1, AADAT, HSD11B2, EPHB1, GDF1, KCNQ1, ASAP1, IVNS1ABP, CHST11, FANCD2, ARPC1A, BRF1, DDAH2,
CBX4, LAMC1, DMAP1, GAA, GNL3L, GLO1, DIPK1A, IL36G, BSPRY, ELOVL1, ARHGDIA, KLC2, GRINA, DTYMK, HEPACAM, ATP1A1, DENND2C, DNLZ, C1orf50, LTAP1, FYB2, IKZF1, ADORA2B, DRC10, DDX27,
CCDC25, COPG1, DSCR8, GPRASP2, ATP8B1, C11orf58, ATP6V1E1, FOXD2, ASB16, BCAP31, KCTD11, FANCC, C8G, HYI, DGKA, C11orf86, RMP64, ECT2, DDX43, ATOSB, FERRY3, ELOVL6, FIBP, ESCO1, CAMTA1,
ANGPTL6, ABCC10, CHRM4, LARP7, DDX20, DNER, ADAMTSL5, ATRAID, CASTOR1, ARCN1, APH1B, HTR2A, IRGM, ACAP2, FAM32A, AFMID, ALKBH2, GOSR1, CFAP100, FTSJ3, CDKN2B, GRK5, CD96, ATL2, CEP70,
LDHA, IFT80, CDC123, B3GNT2, CDKL1, ADISSP, CPT1C, HS3ST2, ASXL2, TOGARAM2, C2CD4B, CDK16, DCTN6, FKTN, KRABD3, HIF1AN, ITPKB, DGKZ, ATP6V0D1, SACK1D, DAND5, C16orf46, DDX46, IL4I1, CMC1,
ELL2, COX7B, ITPKC, CYRIB, CDX1, CAPN10, ESR2, CHRND, GOLT1A, B3GNT3, CLHC1, CRTC3, ADAM17, AK4, ALDH1L1, ATP5MJ, AP1AR, CASP7, AARS2, POGLUT3, FAM162A, BRIX1, FEN1, IL6, C11orf24,
CBLC, IGFBP5, GATA3, CDSN, AARSD1, ASIC5, DCAF15, ISCA1, PHETA1, C5orf15, ANKRD40, CC2D1B, CDC34, DERA, IRF1, ATF1, CUL5, BDH2, DNAJC18, CYB5R3, CLBA1, CCDC110, HOMER3, H4C1, EFNA1,
CTSC, JUP, ADPRS, ERP27, ABR, ARL15, CFAP184, CSF3, LEO1, HCAR1, BBIP1, C2orf42, COL26A1, FKBP11, ALDH3B1, APEX2, VSIR, C10orf90, BAIAP2, HEXB, KRT222, PGCKA1, FFAR1, ADSS1, DLX3,
H2BC21, ADAR, C18ORF21, NIBAN3, IFITM3, KCNA7, CLPTM1, CAMK1D, CCT5, DTX4, HCN3, CENPN, AQP8, KIAA0040, ARHGEF40, LAMTOR2, FERMT3, C1QL4, FBXO10, ACOT11, BCL2L11, FLACC1, CLEC4D, EIF2S1, ABHD11,
FHOD1, GPATCH3, DPF3, DDX19A, JAK2, AAAS, HERC4, AIP, DHX8, DRC9, EXD1, FLYWCH2, CCDC85B, APC, ARID3A, CIPC, FANCG, INO80, EPHB6, CNP, COX5A, DEXI, GATB, VPS35L, VMA22,
DDIT4, FAM167B, FAM227A, ANKRD2, DPY19L1, HMCN1, GINS4, EPM2A, CRYGN, ANK3, KRTCAP2, DALRD3, DCBLD1, ASIC1, AMFR, FBXL6, GSTM2, FMC1, EPG5, FGFBP3, GNPDA1, ARMC9, ERLIN2, IRAK1, GTF3C6,
FBL, CYBRD1, DHX9, DKK4, CUEDC2, C11orf16, CLDN3, CNDP2, CCDC137, DNAJC11, ZFTRAF1, BTBD16, KLHL7, C3orf80, CILK1, CACYBP, H2BC26, CDC42BPG, CMPK2, EXT2, ARL4A, DPEP3, CLN5, GNA15, ACSS2,
DUSP7, CPLX2, CNTNAP4, MIGA2, EXOC7, USF3, RFLNB, DGCR6, DOCK10, BBS1, CDS2, DNAJB6, INTS1, DUSP8, CLASP2, AVPR1B, ALKBH4, CLCN2, ARHGAP30, ADAM9, ITLN1, TENT5D, RBIS, ASB4, FAM151B,
HIF3A, INKA1, HSPB6, ASS1, AKT2, GATAD1, DTNB, FGFR2, FAAP24, IL3RA, CARS1, KCTD2, COL7A1, COL1A2, DDT, KMT2A, GRIFIN, GPX4, CST6, ANKRD35, GUCY1B2, TSLIG3B, FUT8, DHRS3, HOXD12,
KBTBD3, KDM7A, FLVCR1, CYP19A1, C4orf46, CLN3, ERFE, H1-6, HOOK2, GCC1, EPC1, ADK, ELF5, ATG4C, HGFAC, H3-3B, DACT3, CMTM6, FPGS, ARHGAP40, COPS5, GALNT4, HS1BP3, CDKL3, ARHGEF16,
BMP8A, CAPN15, ICAM5, HNRNPDL, CEP55, GIN1, HINT1, COPS7A, CNKSR1, C1RL, CSTL1, ADAMTSL2, VIRMA, FOXA3, IL18R1, CASP2, C1QBP, GCK, DUS3L, FAM3C, FAU, KCNG3, RIPOR3, BBC3, AK3,
ALOX15B, CLK3, ART4, CDC40, B3GALT6, GNG7, ERCC3, GTF3C3, NOPCHAP1, DCXR, ATP13A1, C15orf40, ITPR3, DDRGK1, EEF2, ITM2C, KHDC4, ACOT9, GLG1, GUCA1B, GPKOW, FRY, ACAA1, CFAP97D1, ALPK1,
EEF2K, ARHGEF12, KLF16, ALLC, KHDRBS1, EBP, FAM78A, CD164, IMP3, BCCIP, CR1L, EHBP1L1, GALNT11, CCDC73, FOS, EEF2KMT, CBX7, KDM3B, H3C6, GADD45A, AMMECR1L, COMT, KSR1, HDDC3, DERL1,
FOXJ1, CLDN1, CEP104, AP1M1, KLHL38, C1QA, MATCAP1, GDF2, GPR157, CERT1, FANCE, GFER, HOMER1, EIF2B4, CHPF, ATPSCKMT, CHRNG, ANAPC2, ARMC12, CLDN20, EPN1, CGNL1, CHD9, SELENOH, CDC42EP1,
GFRA4, AHCYL2, CPT1A, ARHGAP19, DNMBP, ADH1A, DHX34, CBFA2T3, INPP5K, BCL6B, GRM8, DRC4, CRBN, BLTP2, GAB3, CEP128, ANTXR1, EML5, CCDC59, ANKRD17, GSK3A, HNRNPC, BCL7B, ATAD3A, FHIP2A,
KCNQ3, UTP25, CDC25B, ACIN1, ESS2, BTBD10, TSLIG3C, DDIAS, GPR153, ATP7A, ODAD1, C1orf56, GLE1, ARHGEF39, CAB39, IRF7, DTWD2, FITM2, ARMC5, ATXN7L3, ATP11A, EPB41L2, DOLK, FANCA, B3GLCT,
C4orf36, DNASE1L2, CNNM3, HEPACAM2, HCAR2, BLOC1S3, CIB2, ADSS2, DUS2, ATP1B4, CDC42EP4, GTF2H1, KPNA4, CCDC88C, ATG16L2, ABL2, AGFG1, BMS1, CDK7, COL6A2, BOLA3, CENPC, KYAT3, UQCC4, COMTD1,
HMG20B, DDR1, EFCAB14, B4GALNT1, DPP8, EOGT, ALDH8A1, ARTN, DFFB, DCPH1, HMMR, CCT7, DECR2, GORASP2, CTSA, FOSB, TSLIG3A, CFAP77, DHRS1, C22orf23, IRGC, EIF4G2, METTL26, ADCY9, ICAM4,
BICDL1, BRWD3, FOSL2, FRG1, GSTM1, EIF4E, ABI1, KBTBD13, ERICH6B, FXYD3, CELA1, C4orf51, CELF1, HERC3, ATP5F1D, IRGQ, ALDH4A1, CCSAP, EFCAB6, ITIH1, CCDC88A, BBS10, IFT25, CAND2, CNBD2,
AP5B1, CDC42SE2, ADPRHL1, ANKRD13D, ANKRD39, ALOX12P2, CACNA1S, KLHL11, ATAD2B, H4C3, DHX57, CAPRIN2, ENOPH1, ARL5C, EIF2AK1, BRPF1, BRK1, FADS6, GPRC5B, CHRNB4, LCORL, EARS2, KIFC1, CREB3, CYBA,
HMGN5, CLIC1, INCA1, C9orf152, CNN2, CCNG2, ALOXE3, KREMEN2, CCT6B, EIF1AD, CTBP1, ANKS1A, EEF1E1, DOP1B, DNASE1L3, EYA2, ATP5MC2, BID, DEPDC1B, CTCF, HAUS4, ARRDC3, COG1, H2AC21, COX15,
IFIH1, C19orf53, ASF1A, FBXL18, GMFG, IQGAP3, ARL8B, GYPA, KCNJ11, ESPN, GLRA2, INSR, KIF26A, EGR3, ABCB4, ALKBH7, ARF4, GDF5, HOGA1, DYNLL2, GOLM1, CEP120, H2BC14, GATAD2B, BSND,
DDB2, ETV5, CRLS1, GON7, EGR2, C17orf78, GAS2L1, DIDO1, GIGYF2, GAS1, GGT7, ABI2, CLEC4G, IPO9, GIMAP8, DPH1, IL17RD, DOK7, COLEC11, ATRIP, DNAL4, CPSF7, CBY1, EIF2B5, CEP152,
CRH, IZUMO2, CENPS, GASK1B, ARHGAP9, FJX1, ATP2A3, ADGRF3, ABCD4, GEMIN5, CEP89, ANKRD13B, BSCL2, BTBD18, ATP6V0E2, ABRAXAS2, BCL7C, ISOC2, ADCK5, ATP5ME, APOBEC2, ITGA10, CDK13, DSEL, EFNB1,
CDH7, B9D2, ECHDC2, CERCAM, ASCL4, FAM187B, CDPF1, AKR1B1, AMZ2, CSMD3, CHAC2, ARHGAP26, GCN1, CRYBA2, CEP85, ABHD14A, AIRE, BOLA2, COL9A2, CYB561A3, CREG1, H2AX, ETS1, ABL1, DCTN1,
PRXL2C, CCDC186, CALHM5, GUK1, CABP2, H4C11, GLI1, FHIP2B, HADH, COL12A1, E2F6, FBXL16, CHD2, C1orf35, ADCK2, C12orf43, ABHD15, ACTR1B, AKR1B10, ETS2, CASK, DPP3, YJU2, HCRTR1, C2orf68,
FKBP4, COX19, AOC2, FADD, CSN1S2BP, CRAMP1, HSBP1, GMPPB, CCP110, AASDHPPT, FAM222B, GLIPR2, ADAP1, CRLF2, AZI2, DHX58, HASPIN, CREBZF, CABP1, ATOSA, CYP1A1, VEGFD, EEIG2, HLA-DQA1, ARF5,
C17orf75, ARMC7, DNAJB5, GNMT, CPNE2, BRI3BP, CCNY, DYNLL1, EME2, FUT4, APOB, COX17, CMC2, ERMP1, KRTAP10-7, IDH3G, DYRK3, AOX1, DNM2, GLYR1, DAGLA, EXTL1, GCNT3, DCAF6, CXCL12,
ISG20L2, CHD1L, DDX47, ERCC5, C19orf38, EHD2, APOLD1, FCHSD1, IST1, CHMP2B, GPAT3, ACAA2, CDK2AP1, ABHD17A, IRAK2, ICAM2, AP3D1, CAPN1, CHMP5, HLA-DMA, COL13A1, CLEC18A, CPED1, HAUS7, ACBD4,
ADNP2, MARF1, ACTN1, DDX28, FDXACB1, CIZ1, ATP5MF, VCF1, ACADVL, CBL, SGF29, FKBP10, FBXO47, MIX23, HIRA, DMC1, HARS1, COPRS, FZD7, NSG2, CCDC71L, ATXN2L, HLA-E, CTBP2, EMILIN2,
CACNB3, H2BC13, F8A1, IL9R, FHDC1, CFAP20, FBXO42, CDK20, CEP164, ASCL5, H2AC13, CENATAC, ADAM5, ATAD1, ATG101, ETV4, HIBADH, IFT140, HTR3B, GSTT2, KLHL25, BIRC3, FEM1B, C1orf159, AKIRIN1,
KDF1, GALK2, FBXL2, KIF11, HJURP, MIMS2, CDC42EP2, ADH5, FBXO33, TENT5B, LDLRAD4, EGR1, ACER2, ADHFE1, CEP162, CCDC88B, BCKDHA, ANKRD44, MICOS13, SPMIP4, APOBR, CREM, BIVM, CSF1, GNG2,
EIF3G, C2CD4D, CAPN8, ATP9A, ADNP, EIF2S3, JMJD8, FAM149B1, GDI1, KIF5A, KIF18B, ACYP1, C1QTNF9, ABHD18, DAZAP2, GPR160, API5, GBP3, FOSL1, DSTYK, DENND6A, AMIGO3, KAZALD1, COQ5, CARNMT1,
CENPI, DAPK1, CCDC124, GPATCH11, IFT122, COX7A2L, CEP250, FMO4, AURKAIP1, HEXIM1, BUD13, ANGPT1, CENPA, AAMDC, ANKRD13A
